LINC00844 (long independently transcribed non-coding RNA 844)
Homo sapiens, LncTarD

Positively regulated targets (1):
- NDRG1 (N-myc downstream regulated 1): Prostate cancer, transcriptional regulation, cell migration(-);cell invasion(-); PMID 30115758
